Organism: Homo sapiens
Source: Human Phenotype Ontology gene annotations

Genes with this phenotype in their diseases (1):
- PHGDH (phosphoglycerate dehydrogenase): PHGDH deficiency (OMIM:601815)

Phenotype: Reduced 3-phosphoglycerate dehydrogenase activity
Diminished activity of the enzyme 3-phosphoglycerate dehydrogenase (PGDH), which catalyzes the first step in the pathway by converting D-3-phosphoglycerate (PGA), an intermediate in glycolysis, to phosphohydroxypyruvate concomitant with the reduction of NAD+.
Identifier: HP:0034691
Parent terms: is a Abnormal circulating enzyme concentration or activity
